Organism: Homo sapiens
Source: miEAA, NPInter mature

microRNAs (172):
hsa-miR-101-3p, hsa-miR-106a-3p, hsa-miR-106b-3p, hsa-miR-10a-3p, hsa-miR-1184, hsa-miR-1208, hsa-miR-1236-3p, hsa-miR-124-3p, hsa-miR-126-3p, hsa-miR-1277-3p, hsa-miR-1283, hsa-miR-1284, hsa-miR-1301-3p, hsa-miR-130a-3p, hsa-miR-130b-3p, hsa-miR-1323, hsa-miR-135a-5p, hsa-miR-135b-3p, hsa-miR-138-1-3p, hsa-miR-141-3p, hsa-miR-142-3p, hsa-miR-144-3p, hsa-miR-155-3p, hsa-miR-16-1-3p, hsa-miR-16-2-3p,
hsa-miR-17-3p, hsa-miR-183-3p, hsa-miR-185-3p, hsa-miR-186-3p, hsa-miR-188-3p, hsa-miR-18a-3p, hsa-miR-1913, hsa-miR-193b-3p, hsa-miR-195-3p, hsa-miR-198, hsa-miR-19a-3p, hsa-miR-19b-1-5p, hsa-miR-200a-3p, hsa-miR-200b-3p, hsa-miR-200c-3p, hsa-miR-2052, hsa-miR-2053, hsa-miR-20a-3p, hsa-miR-20b-3p, hsa-miR-2114-3p, hsa-miR-216a-3p, hsa-miR-216b-5p, hsa-miR-217-5p, hsa-miR-218-2-3p, hsa-miR-22-3p,
hsa-miR-221-3p, hsa-miR-222-3p, hsa-miR-224-3p, hsa-miR-2276-3p, hsa-miR-2355-5p, hsa-miR-23a-3p, hsa-miR-23b-3p, hsa-miR-299-3p, hsa-miR-300, hsa-miR-301a-3p, hsa-miR-301b-3p, hsa-miR-302c-3p, hsa-miR-3065-3p, hsa-miR-30a-3p, hsa-miR-30b-3p, hsa-miR-30c-1-3p, hsa-miR-30d-3p, hsa-miR-30e-3p, hsa-miR-3123, hsa-miR-3133, hsa-miR-3140-3p, hsa-miR-3143, hsa-miR-3145-3p, hsa-miR-3148, hsa-miR-3152-3p,
hsa-miR-3159, hsa-miR-3163, hsa-miR-3180-3p, hsa-miR-32-3p, hsa-miR-323b-3p, hsa-miR-324-3p, hsa-miR-330-3p, hsa-miR-331-3p, hsa-miR-335-3p, hsa-miR-338-3p, hsa-miR-34b-3p, hsa-miR-3666, hsa-miR-369-3p, hsa-miR-374a-3p, hsa-miR-377-3p, hsa-miR-378a-3p, hsa-miR-378b, hsa-miR-378c, hsa-miR-378d, hsa-miR-378e, hsa-miR-378f, hsa-miR-378h, hsa-miR-378i, hsa-miR-379-3p, hsa-miR-381-3p,
hsa-miR-384, hsa-miR-411-3p, hsa-miR-422a, hsa-miR-4272, hsa-miR-4275, hsa-miR-4280, hsa-miR-4282, hsa-miR-4287, hsa-miR-429, hsa-miR-4295, hsa-miR-4306, hsa-miR-4320, hsa-miR-433-3p, hsa-miR-449b-3p, hsa-miR-454-3p, hsa-miR-489-3p, hsa-miR-491-3p, hsa-miR-497-3p, hsa-miR-499a-3p, hsa-miR-500a-3p, hsa-miR-501-3p, hsa-miR-502-3p, hsa-miR-508-3p, hsa-miR-509-3-5p, hsa-miR-509-3p,
hsa-miR-513a-3p, hsa-miR-514a-3p, hsa-miR-514b-3p, hsa-miR-516a-3p, hsa-miR-516b-3p, hsa-miR-519d-3p, hsa-miR-520a-3p, hsa-miR-520d-3p, hsa-miR-520g-3p, hsa-miR-520h, hsa-miR-522-3p, hsa-miR-524-3p, hsa-miR-525-3p, hsa-miR-526b-3p, hsa-miR-539-5p, hsa-miR-548c-3p, hsa-miR-548n, hsa-miR-548o-3p, hsa-miR-548t-5p, hsa-miR-551b-3p, hsa-miR-561-3p, hsa-miR-570-3p, hsa-miR-573, hsa-miR-576-3p, hsa-miR-579-3p,
hsa-miR-586, hsa-miR-590-3p, hsa-miR-603, hsa-miR-606, hsa-miR-615-3p, hsa-miR-616-3p, hsa-miR-618, hsa-miR-621, hsa-miR-629-3p, hsa-miR-650, hsa-miR-651-5p, hsa-miR-655-3p, hsa-miR-660-5p, hsa-miR-664a-3p, hsa-miR-675-3p, hsa-miR-6807-3p, hsa-miR-766-3p, hsa-miR-769-3p, hsa-miR-889-3p, hsa-miR-93-3p, hsa-miR-944, hsa-miR-96-3p

microRNA set: YY1
